Compound: OSM-S-85
Species: Homo sapiens
Database: Probes & Drugs

Targets (7):
- MAPT (microtubule associated protein tau): biochemical pActivity 4.75
- RORC (RAR related orphan receptor C): biochemical pActivity 4.97
- HTT (huntingtin): biochemical pActivity 4.6
- PKM (pyruvate kinase M1/2): biochemical pActivity 4.45
- LEF: biochemical pActivity 5.0
- TSHR (thyroid stimulating hormone receptor): biochemical pActivity 4.6
- TP53 (tumor protein p53): biochemical pActivity 4.7
